# Persistent Polyclonal B-Cell Lymphocytosis

Organism: Homo sapiens
Source: Harmonizome dataset DisGeNET Gene-Disease Associations
Set type: disease
Association: gene-disease associations curated from genetic association studies
Measurement: genetic association by data aggregation from genome-wide association and other genetic association studies

Genes (8):
CD27, KEAP1, CARD11, FCER2, PDLIM7, CD40, SDHA, BCL2

Link: https://www.disgenet.org/browser/0/1/0/C1847973
